Phenotype: decreased keratinocyte migration
Species: Mus musculus
Database: Mouse Genome Informatics, Mammalian Phenotype annotations of single-gene genotypes
Description: reduced or slower movement of keratinocyes or their precursors to the appropriate location in the body
Identifier: MP:0012194
Parent terms: is a decreased cell migration; is a abnormal keratinocyte migration

Genes whose perturbation gives this phenotype (6):
- Ilk (integrin linked kinase): Ilk<tm1Star>/Ilk<tm1Star> PMID:18234842
- Lgals7 (lectin, galactose binding, soluble 7): Lgals7<tm1Ijmfp>/Lgals7<tm1Ijmfp> PMID:18829868
- Plg (plasminogen): Plg<tm1Jld>/Plg<tm1Jld> PMID:7705657
- Clic4 (chloride intracellular channel 4): Clic4<tm1.1Yus>/Clic4<tm1.1Yus> PMID:22613027
- Ppm1a (protein phosphatase 1A, magnesium dependent, alpha isoform): Ppm1a<tm1.1Xya>/Ppm1a<tm1.1Xya> PMID:21990361
- Cd151 (CD151 antigen): Cd151<tm1Lka>/Cd151<tm1Lka> PMID:15199151
